Organism: Mus musculus
Source: Enrichr library TargetScan microRNA 2017
Set type: predicted targets of a microRNA
Resource: http://www.targetscan.org/

Genes (1839):
A1cf, A4galt, Aacs, Aak1, Aars2, Abcc1, Abcc5, Abcc6, Abhd14b, Abhd18, Abhd2, Abhd4, Abl2, Ablim1, Acap2, Acly, Acot11, Acot13, Actr2, Acvr1b, Adam12, Adam28, Adam9, Adamts14, Adamts15,
Adamts17, Adarb2, Adcy5, Add2, Adgrf2, Adgrl1, Adipor2, Adprhl1, Adra1b, Adra2a, Adrb1, Adrb3, Afdn, Aff2, Aff4, Aftph, Aggf1, Agpat3, Agpat4, Ahcyl1, Ahcyl2, Aicda, Aifm2, Aifm3, Ak3,
Akap7, Akr1b1, Alcam, Aldh3a1, Alg13, Alg9, Als2, Amotl1, Amph, Angel2, Angpt1, Angpt2, Angptl1, Ank2, Ank3, Ankfy1, Ankrd1, Ankrd11, Ankrd13c, Ankrd33b, Ankrd54, Ano5, Antxr1, Antxr2, Ap1g1,
Ap3s2, Apba1, APCDD1L, Hap1, Aph1b, Apln, Apold1, Aqp2, Aqp4, Aqp6, Arel1, Arfgef1, Arfgef2, Arhgap19, Arhgap23, Arhgap29, Arhgap30, Arhgap31, Arhgap35, Arhgap36, Arhgdia, Arhgef12, Arhgef15, Arhgef2, Arhgef26,
Arhgef3, Arhgef37, Arhgef9, Arih2, Armcx2, Arpp19, Arpp21, Arrb1, Arrdc2, Asf1b, Asph, Asxl1, Asxl3, Atad2b, Atf5, Atg13, Atg2b, Atg4c, Atg5, Atmin, Atn1, Atp13a4, Atp1b2, Atp2b1, Atp2b2,
Atp2b3, Atp2c1, Atp6v1c1, Atp6v1g2, Atp8a2, Atp8b4, Atpaf1, Atrnl1, Atxn1l, Atxn3, Atxn7l3, Auts2, B3galt2, B3galt5, B3gat1, B3gnt7, B4galt1, B4galt3, Baalc, Bace1, Bag1, Bag5, Barx2, Baz2a, Baz2b,
Bbs7, Bcas1, Bcat1, Bccip, Bcl2l10, Bcl2l14, Bcl2l15, Bcorl1, Bcr, Bean1, Bet1l, Bhlhe41, Bicdl1, Bicra, Bmpr1a, Bnc2, Bnip3, Bod1, Brd4, Brinp3, Brms1l, Brwd1, Bsdc1, Bsn, Btaf1,
Btbd19, Btbd9, Btf3l4, C10ORF10, C11ORF57, C11ORF87, C12ORF10, C15ORF38-AP3S2, C15ORF41, C15ORF52, C15ORF62, C16ORF52, C18ORF63, C1ORF198, C1ORF21, C1ORF94, C1ql3, C1qtnf2, C1qtnf6, C20ORF194, C21ORF62, C21ORF91, C22ORF46, C2cd3, C2ORF71,
C2ORF72, C2ORF73, C3, C3ORF38, C3ORF67, C4ORF17, C4ORF46, C5ORF51, C6ORF106, C6ORF120, C6ORF89, C7, C8ORF34, C8ORF82, C9ORF47, Ca14, Cab39l, Cacna2d2, Cacnb1, Cacnb3, Cacng1, Cacng4, Cald1, Caln1, Camk2b,
Camk2d, Camk2n1, Caml, Cap2, Capstert, Casc3, Caskin2, Casp7, Casp9, Cav2, Cav3, Cavin4, Cbfa2t3, Cbll1, Cbln2, Cbln3, Cbs, Cbx4, Cbx5, Ccbe1, Ccdc190, Ccdc3, Ccdc50, Ccdc93, Ccm2,
Ccnd2, CCNI2, Ccnk, Ccnt2, Ccp110, Ccser1, Ccser2, Cd2, Cd207, Cd274, Cd300c, Cd300lg, Cd40lg, Cd44, Cd5, Cd53, Cd81, Cd84, Cd8a, Cdc42bpa, Cdc42se1, Cdc50b, Cdc73, Cdh23, Cdh5,
Cdh6, Cdhr3, Cdk12, Cdk16, Cdk19, Cdk2ap1, Cdk6, Cdkn1a, Cdkn1b, Cdo1, Cdr2l, Cdrt4, Cds1, Cdsn, CEACAM6, CEACAM7, Cela3a, Cela3b, Celf1, Celf2, Celf3, Celsr3, Cemip, Cep164, Cep350,
Cep44, Cep63, Cep85, Cep97, Cers3, Cert1, Cfap263, Cfap65, Cflar, Cftr, Cggbp1, Chchd1, Chd7, Chd9, Cherp, Chic1, Chl1, Chmp3, Chrac1, Chrdl1, Chrm1, Chrna4, Chrne, Chst10, Chsy1,
Cisd2, Cisd3, Cited4, Ckap2l, Clcn4, Clcn6, Cldn11, Cldn18, Cldn23, Clec16a, Clec4f, Clic4, Clic5, Clmn, Clmp, Cln5, Clock, Clstn2, Cltc, Cmtm4, Cnnm1, Cnot7, Cnppd1, Cnr1, CNTD2,
Cntln, Cntnap1, Cntnap4, CNTNAP5, Cog6, Col13a1, Col14a1, Col19a1, Col24a1, Col4a3, Col4a4, Col4a5, Col6a3, Commd9, Coq8b, Coro2b, Coro7, Cox10, Cpa4, Cplx2, Cplx3, Cpsf7, Cpt1b, Cramp1, Crct1,
Creb1, Crebbp, Crebrf, Creg1, Crem, Crhr2, Crkl, Crppa, Crygb, Cryz, Csf1, Csf2rb, Csf3r, Csgalnact1, Csnk1d, Csnk1e, Cspg4, Csrnp3, Cstf3, CT45A5, Ctdsp1, Ctif, Ctnnd1, Ctsf, Cuedc1,
Cul3, Cux1, Cx3cl1, Cxadr, Cxcl17, Cxcl9, Cxcr2, Cxcr4, CXORF36, Cyb561a3, Cyfip2, Ahrr, Cyp27b1, Cyp46a1, Cyp4v3, Cyp7b1, D130043K22Rik, Dapk1, Dapp1, DCAF16, Dcaf7, Dcaf8, Dclk1, Dclre1b, Dcp1a,
Dcp2, Dctn2, Dcun1d4, Ddah1, Ddx21, Ddx5, Ddx6, Ddx60, Degs2, Dennd1b, Dennd3, Derl3, Dgat1, Dhcr24, Dhx8, Diablo, Diaph1, Dicer1, Dido1, Dio3, Dip2b, Dkk3, Dlg2, Dlgap2, Dlst,
Dmd, Dmrta1, Dnai4, Dnaja2, Dnajc11, Dnajc25, Dnajc30, Dnajc5, Dnajc6, Dnajc8, Dnhd1, Dok7, Dolpp1, Dpp10, Dpt, Dpy19l1, Dpy19l3, Dpy19l4, Dpysl3, Drosha, Dstn, Dtna, Dtx3, Dusp16, Dusp29,
Dynap, Dyrk1a, Dzip1, Rho, Ears2, Ebf4, Ecscr, Eda, Edem1, Edem3, Eea1, Eef2, Eeig1, Efcab14, Efcab3, Efcab5, Efhc2, Efhd2, Efna5, Efr3b, Egflam, Egfr, Egln3, Egr1, Ehd4,
Eid1, Eif2b3, Eif2s1, Eif3l, Elavl1, Elavl3, Elf1, Elf4, Elfn2, Elmo1, Elmo3, Eloa, Elovl4, Elovl6, Elovl7, Emp1, Enc1, Endou, Eno1, Eno2, Enpp1, Entrep2, Eny2, Epas1, Epb41,
Epb41l1, Epb41l4b, Epb41l5, Epdr1, Epg5, Epm2aip1, Epn1, Eps8l3, Erc2, Ereg, Erlin1, Ermap, Ero1b, Esr2, Esrrg, Etfrf1, Etnk1, Ets1, Etv6, Ewsr1, Exph5, Ezh1, F8, Faf2, Fam120c,
FAM133A, Fam133b, Fam169b, Fam180a, Fam199x, Fam20b, Fam20c, Fam216b, Fam219b, Fam222b, Fam234b, Fam43b, Fam53b, Fam76a, Fam81b, Far2, Farp1, Fastkd2, Fat3, Faxc, Fbrs, Fbxl2, Fbxl9, Fbxo2, Fbxo32,
Fbxo44, Fbxw11, Fbxw7, Fer1l6, Fez2, Fgb, Fgd4, Fgd5, Fgf1, Fgf14, Fgg, Fhad1, Fibin, Fjx1, Fkbp10, Fkbp5, Fli1, Flt1, Flt4, Fmn1, Fmnl3, Fmo1, Fmo2, Fmr1, Fnbp1l,
Fndc3b, Folr2, Foxa2, Foxn3, Foxp2, Foxp4, Fras1, Frem1, Frmpd2, Fsd1l, Fstl1, Fubp3, Fuca2, Fut4, Fut8, Fxn, Fxr2, Fxyd1, Fyco1, Rufy3, Fzd3, Fzd8, Gab2, Gabarapl1, GABPAP, Gabra2,
Gabrr1, GAGE1, Gal3st4, Garem2, Garin1a, Garin1b, Gas7, Gata2, Gatad2b, Gcc2, Gdnf, Gen1, Gfap, Gja5, Gjb4, Gjb6, Gk, Glcci1, Glg1, Glis2, Glis3, Glrx, Gls, Glyctk, Gna12,
Gnai1, Gnal, Gnb2, Gng2, Golga1, Golm2, Golph3l, Gpam, Gpat4, Gpatch8, Gpc5, Gpcpd1, Gpm6a, Gpr176, Gpr180, Gpr26, Gpr68, Gpx1, Gpx7, Gramd2a, Gramd4, Grap, Gria1, Grin2a, Grip1,
Grip2, Grk2, Grk6, Grpr, Grsf1, Gspt1, Gsta3, Gsta5, Gstm4, Gtf2ird2, GTF2IRD2B, Gtf3c2, Guca1a, Gucd1, Gucy1a1, Gulp1, Gxylt1, Gys2, H2bc21, Hacl2, Hand2, Hapln1, Hars2, Hbegf, Hcn1,
Hdac10, Hdgf, Heatr1, Heatr5a, Hectd3, Hecw1, Hemgn, Hepacam, Hephl1, Hfe, Hgsnat, Hibadh, Hif3a, Hip1, Hipk1, Hipk2, Hlx, Hmox1, Hnf4a, Homer1, Hook1, Hormad1, Hoxb13, Hoxb8, Hoxc6,
Hoxd1, Hpse, Hs2st1, Hs3st5, HSPA6, Htr2c, Htr3a, Htra2, Htt, Hycc1, Hycc2, Iba57, Ids, Ifi211, Ift80, Igdcc3, Igf1, Igf1r, Igf2, Igf2bp2, Igsf1, Igsf9b, Il17d, Il17rd, Il19,
Il1a, Il1rap, IL26, Il2rb, Il36g, Il6st, Ildr2, Impa1, Ing3, Inhbc, Inka2, Ino80, Ino80c, Inpp4a, Ints2, Ipo7, Irf2bp2, Irf6, Irgq, Irs1, Irx2, Isg20l2, Isl1, Islr2, Itga2,
Itgav, Itgax, Itgb8, Itpkc, Itsn1, Jak1, Jakmip3, Jam3, Jazf1, Jcad, Jph2, Kalrn, Kansl1, Kat14, Kat6a, Kat6b, Kat7, Kat8, Katnal1, Katnbl1, Katnip, Kazn, Kbtbd8, Kcmf1, Kcna1,
Kcna7, Kcng1, Kcnh1, Kcnip2, Kcnj10, Kcnj11, Kcnj2, Kcnj4, Kcnk10, Kcnk3, Kcnma1, Kcnmb2, Kcnn3, Kcnq3, Kcns1, Kctd12, Kctd13, Kctd15, Kctd21, Kdm4b, Kdm5c, Kdr, Khnyn, KIAA0040, KIAA0355,
KIAA0408, KIAA0930, KIAA1147, Kif11, Kif1b, Kif3a, Kif5a, Kif5c, Kitl, Klb, Klc4, Klf12, Klf16, Klhl24, Klhl31, Klhl42, Klk4, KLLN, Kmt2d, Kpna1, Kpna6, Kremen1, Krr1, Krt27, Krt32,
Krt80, Krt81, Krt82, Krtap1-3, KRTAP10-12, Krtap17-1, L3mbtl3, L3mbtl4, Lactb, Lage3, Lamc1, Larp1, Lat, Lcor, Lcorl, Ldah, Ldb2, Dld, Lemd2, Letm1, Lgsn, Lhfpl3, Lhx3, Lif, Lifr, Limk1,
Limk2, Lingo4, Lmo4, Lmtk2, Lmx1b, Lnpk, Lnx1, Lonrf2, Loxl1, Loxl3, Loxl4, Lpar5, Lpin3, Lpo, Lpp, Lratd1, Lratd2, Lrp3, Lrp4, Lrrc15, Lrrc20, Lrrc55, Lrrtm2, Lrtm2, Lsamp,
Lsmem2, Ltbp2, Luc7l3, Luzp1, Lynx1, Lysmd1, Lysmd4, Macf1, Macrod2, Mad2l1bp, Madd, Mafb, Mafk, MAGEA12, Magea3, MAGEC1, Magi2, Magt1, Mak16, Man1a, Map1a, Map2, Map2k4, Map2k7, Map3k13,
Map4k5, Map7d1, Mapkapk2, Mapkbp1, Ebf3, Mapt, Marchf1, Marchf6, Marcks, Marveld1, Masp1, Mb, Mbd1, Mbd2, Mbl2, Mbtps2, Mcc, Mdfic, Mdm4, Mecp2, Med13l, Med6, Megf9, Men1, Mesd,
Mest, Metap2, Mettl8, Mfap3, Mfrp, Mfsd6, Mgarp, Mgat3, Mgat4a, Mia3, Mib1, Mical3, Midn, Mis18bp1, Mki67, Mkrn1, Mlec, Mllt1, Mllt11, Mllt6, Mlxip, Mmd2, Mmp11, Mmp15, Mmp16,
Mmp25, Mob3b, Mobp, Mocs1, Mog, Mon2, Mpdu1, Mphosph6, Mpp2, Mpp7, Mpv17l, Mr1, Mrgprx2, Mrps18c, Mrps25, Mrps27, MS4A6A, Msantd2, MSANTD3-TMEFF1, Msc, Msl3, Mtcl3, Mtdh, Mtf1, Mthfs,
Mtmr4, Mtmr6, MTRNR2L1, Mtss1, Mtss2, Mvk, Mxd4, Mxra7, Mybl2, Mylk, Mylk3, Mylk4, Myo10, Myo1d, Myo3b, Myorg, Myoz2, Myrip, N4bp2l1, Naa11, Naa25, Naa30, Naa60, Naaa, Naaladl2,
Nacc1, Nacc2, Nanos1, Nav1, Ncam1, Ncbp1, Ncor1, Ndnf, Ndp, Ndrg2, Ndst1, Nebl, Necab1, Necab2, Necap1, Neil2, Nek9, Nell2, Neurog2, Nexmif, Nfam1, Nfasc, Nfat5, Nfatc4, Nfib,
Nfil3, Nhlrc4, Niban1, Nin, Nipa2, Nipal3, Nln, Nmnat2, Nmrk1, Nom1, Notch2, Notch3, Noxo1, Noxred1, Npas3, Nploc4, Nr2c1, Nr2c2, Nr4a3, Nr5a1, Nr5a2, Nrk, Nsd2, Nsun4, Nsun7,
Ntrk2, Nub1, Nudcd1, Nudt10, Nudt16, Nufip2, Numbl, Nup210l, Nxn, Nxph2, Nxph3, Odam, Olfml1, Olig1, Olig3, Olr1, Onecut2, Opa1, Opalin, Opcml, Ormdl2, Os9, Osbp, Osbpl1a, Osbpl2,
Osbpl9, Osgin2, Otulin, Oxld1, P2rx7, P4ha1, Pacs2, Padi1, Pafah1b1, Paip2b, Pak2, Pakap, Palm, Papolb, Pag1, Pappa, Paqr5, Parp16, Parp8, Parp9, Pars2, Parva, Patl1, Pax7, Pax9, Pbx1,
Pcbp2, Pcdh11x, PCDH11Y, Pcdh19, Pcdha1, Pcdha10, Pcdha11, Pcdha12, Pcdha2, Pcdha3, Pcdha4, Pcdha5, Pcdha6, Pcdha7, Pcdha8, Pcdha9, Pcdhac1, Pcdhac2, Pcdhga7, Pdcd2, Pde3b, Pde4a, Pdlim4, Pdpk1, Pdpr,
Pdxk, Pdyn, Pear1, Pfkfb3, Pgap3, Pgm2l1, Pgp, Phactr2, Phf20l1, Phf24, Phf8, Phip, Phox2b, Phrf1, Phyhd1, Pi4k2a, Pigk, Pigm, Pigz, Pik3c2a, Pik3cd, Pik3r3, Pik3r5, Pipox, Pitpna,
Pitpnm3, Pkdrej, Pkia, Pkm, Pknox2, Pkp1, Pla2g1b, Pla2g4e, Plag1, Plagl2, Plcl1, Plcxd2, Plekha6, Plekha7, Plod2, Plpp6, Pls3, Plscr4, Plxnb2, Pmepa1, Pml, Pnma3, Pnrc1, Pogk, Pogz,
Pole3, Polr2a, Polr3h, Pom121l12, Pomk, Pou2f1, Pou3f2, Ppard, Ppcs, Ppfia1, Ppib, Ppil6, Ppm1a, Ppm1e, Ppm1h, Ppp1r12b, Ppp1r2, Ppp1r3b, Ppp1r3d, Ppp2r1b, Ppt1, Prdm1, Prdm16, Prdm4, Prelid2,
Prelp, Mbp, Prkaa2, Prkag2, Prkca, Prkd1, Pkd2, Prlr, Prpf38a, Prpf40a, Prr14l, Prr15l, Prr18, Prr29, Prr3, Prrc2c, Prrt1, Cap1, Prxl2a, Psd3, Pskh1, Psma5, Psmb11, Psmd10, Psmd8,
Psme3, Psmg4, Ptar1, Ptbp3, Ptges3, Ptgfr, Ptgis, Ptgs2, Ptpn20, Ptprb, Ptprd, Ptprt, Pum2, Pura, Purb, Purg, Pus7, Pwwp2a, Pyroxd1, Qpct, Qrsl1, Qtrt2, Rab11fip1, Rab11fip2, Rab15,
Rab22a, Rab26, Rab27b, Rab2b, Rab39b, Rab3gap2, Rab40c, Rab7, Rab8b, Rabgap1, Rac1, Rad23a, Rad9a, Rai14, Ralgps1, Rap2a, Rapgef3, Rapgef6, Rasgrp3, Rasgrp4, Rasl12, Rassf1, Rb1, Rbbp8, Rbfa,
Rbfox2, Rbl2, Rbm12, Rbm25, Rbm4, Rbms2, Rbmx, Rc3h1, Rcbtb2, Rdh13, Reep1, Ret, Rev3l, Rflnb, Rgmb, Rgs19, Rgs5, Rgs7bp, Rgs9bp, Rhbdl3, Rhof, Rhpn1, Ric1, Ric3, Rimbp2,
Rims3, Rin1, Riox2, Cck, Rmi1, Rmi2, Rnase4, Rnf103, RNF103-CHMP3, Rnf112, Rnf138, Zfp36, Rnf144a, Rnf144b, Rnf148, Rnf170, Rnf185, Rnf19a, Rnf222, Rnf224, Rnf4, Rnf40, Rnf41, Rnf5, Rnmt,
Rnps1, Rogdi, Rorb, Rp9, Rpa1, Rph3a, Rpp14, Rps6ka2, Rps6ka3, Rps6ka6, Rps6kl1, Rpusd1, Rrm2b, Rs1, Rsbn1, Rsu1, Rtkn2, Rtl5, Rufy1, Runx1t1, S100pbp, Sall2, Samd12, Samd5, Saraf,
Sarm1, Saxo6, Sbno1, Sc5d, Scaf11, Scarb2, Sccpdh, Scel, Scml1, Scml4, Scn3a, Scn3b, Scn4b, Scoc, Scrn1, Scrt2, Sdc2, Sdc3, Sdhc, Sdr42e1, Sec14l3, Sec14l5, Sec22b, Selenoo, Sema3g,
Sephs2, Septin6, Serbp1, Serf2, Serinc5, SERPINA1, Sertm1, Setd5, Sez6l, Sft2d2, Sftpa1, Sfxn3, Sh2b3, Sh2d4a, Sh3glb1, Sh3pxd2a, Sh3rf3, Sh3tc2, Shank2, Shisa2, Shisa8, Shisa9, Shisal1, Siae, Siah3,
Sigmar1, Sipa1l3, Sirt2, Six2, Six4, Six5, Slamf6, Slc11a1, Slc12a2, Slc12a3, Slc15a2, Slc16a9, Slc17a1, Slc17a4, Slc17a7, Slc18a2, Slc18a3, Slc18b1, Slc1a2, Slc22a15, Slc22a23, Slc22a3, Slc22a5, Slc23a1, Slc24a2,
Slc25a20, Slc25a29, Slc2a13, Slc2a3, Slc2a4, Slc30a7, Slc35b1, Slc35f1, Slc35f3, Slc35g1, Slc37a2, Slc37a3, Slc38a1, Slc38a10, Slc38a12, Slc39a11, Slc39a9, Rft1, Slc5a6, Slc6a17, Slc6a2, Slc6a4, Slc6a6, Slc6a8, Slc7a11,
Slc7a14, Slc7a1, Slc7a8, Slc9a1, Slc9a2, Slco1c1, Slco2b1, Slco3a1, SLFN12, Slit1, Slitrk3, Smad1, Smad4, Smap1, Smarcc1, Smc1a, Smcr8, Smpd3, Snta1, Sntb1, Snx10, Snx13, Snx21, Snx27, Snx30,
Snx31, Sobp, Socs6, Sod2, Sorbs3, Sorcs1, Sorcs2, Sort1, Sos1, Sostdc1, Sox12, Sox6, Sp1, Sp6, Spag16, Spata2l, Spata46, Spata6l, Spef1, Sphkap, Spice1, Spidr, Spint2, Spmip8, Spo11,
Spred1, Sprr3, Sprtn, Sptan1, Sptlc2, Srcin1, Srebf2, Srek1ip1, Srf, Srgap1, Srgap2, Srp19, Srrm4, SRRM5, Srsf3, Ssh1, Sspn, ST20-MTHFS, St3gal1, St6gal2, St6galnac4, St7l, STAG3L4, Stard3nl, Stard7,
Stau1, Steap2, Stim2, Stk24, Stk38, Stn1, Stpg1, Stpg3, Stradb, Strap, Strn, Stx17, Sucla2, Sult4a1, Supt4a, Suz12, Sv2b, Swt1, Syncrip, Syndig1, Syngr1, Synj2bp, Synpo, Sypl2, Syt2,
Syt7, Sytl2, Syvn1, Szt2, T, Tab3, Tacc1, Tal1, Tanc1, Tanc2, Tap1, TAZ, Tbc1d10c, Tbc1d12, Tbc1d13, Tbc1d14, Tbc1d20, Tbc1d2b, Tbc1d9, Tbc1d9b, Tbl1x, Tbl1xr1, Tbx10, Tbx15, Tbx5,
Tbxa2r, Tceanc2, Tcf19, Tcf4, Tcl1, Tcn2, Tcta, Tdrp, Tent4a, Tent5c, Tet1, Tfap2c, Tfb1m, Tfcp2l1, Tfdp2, Tgfa, Tgfb2, Tgfbr2, Thap2, Thap6, Thra, Thy1, Timeless, Timm10b, Timm22,
Timp3, Tkfc, Tktl1, Tlk1, Tln2, Tlr5, Tlx1, Tmc8, Tmcc1, Tmed10, Tmed2, Tmeff1, Tmem117, Tmem121b, Tmem135, Tmem163, Tmem170, Tmem174, Tmem18, Tmem181a, Tmem182, Tmem201, Tmem215, Tmem225, Tmem229a,
Tmem230, Tmem242, Tmem260, Tmem41a, Tmem50b, Tmem68, Tmem86a, Tmem98, Tmod2, Tmpo, Tmx3, Tnfrsf1b, Tnfrsf8, Tnpo1, Tnr, Tomm70a, Tox4, Tpcn1, TPD52L3, Tpm1, Tpm3, Tradd, Traf1, Traf3, Traf6,
Tram1l1, Tram2, Trim10, Trim44, Trim58, Trim67, Trim68, Trmt10b, Trmt9b, Trp53inp1, Trpm6, Trub1, Tshr, Tslp, Tsn, Tspan11, Tspan12, Tspan6, Tspoap1, Tspyl5, Tstd2, Ttbk1, Ttc7, Ttll4, Ttpal,
Tub, Tubal3, Tubd1, Tvp23a, TVP23C-CDRT4, Txlna, Txlnb, Tyrp1, U2surp, Ubald1, Ube2a, Ube2d4, Ube2q1, Ubn2, Ubr2, Ubtd2, Ubtf, Ufd1, Ugp2, Ugt3a1, Ugt3a2, Umodl1, Unc5c, Unc5d, Urb2,
Urm1, Usb1, Usp13, Usp25, Usp31, Usp37, Usp4, Usp45, Usp48, Utp15, Utp25, Uts2, Uvrag, Vangl1, Vangl2, Vapb, Vat1l, Vax1, Vdr, Vezf1, Vgll3, Vkorc1, Vps26c, Vps37a, Vps4a,
Vps53, Vti1a, Wars2, Wasf2, Wbp2, Wdfy1, Wdr26, Wdr3, Wdr81, Wfdc12, Wnk2, Wnk3, Wnt2b, Wsb2, Wscd2, Wwox, Xbp1, Xkr4, Xrn1, Xxylt1, Xylt1, Yaf2, Ydjc, Yipf6, Ylpm1,
Yod1, Ypel2, Ythdc1, Ythdf1, Ywhaq, Ywhaz, Zbtb10, Zbtb2, Zbtb20, Zbtb21, Zbtb38, Zbtb46, Zbtb5, Zbtb7c, Zc3h12b, Zc3h13, Zc3h6, Zcchc14, Zdhhc15, Zdhhc3, Zdhhc8, Zeb1, Zer1, Zfat, Zfc3h1,
Zfhx3, Zfp148, Zfp30, Zfp365, Zfp46, Zfp473, Zfp575, Zfp629, Zfp652, Zfp655, Zfp664, Zfp667, Zfp704, Zfp740, Zfp827, Zfp91, Zfyve1, Zfyve21, Zhx3, Zkscan7, Zmat4, Zmiz1, Zmiz2, ZNF169, ZNF189,
ZNF275, ZNF530, ZNF558, ZNF780A, Znhit3, Zscan2, Zscan22, Zscan25, ZSCAN31, Zxdc, Zzz3

Set: mmu-miR-877
